# EBF2

Organism: Homo sapiens
Source: Harmonizome dataset Pathway Commons Protein-Protein Interactions
Set type: interacting protein
Association: protein-protein associations from low-throughput or high-throughput protein-protein interaction data
Measurement: association by data aggregation

early B-cell factor 2. The protein encoded by this gene belongs to the COE (Collier/Olf/EBF) family of non-basic, helix-loop-helix transcription factors that have a well conserved DNA binding domain. The COE family proteins play an important role in variety of developmental processes. Studies in mouse suggest that this gene may be involved in the differentiation of osteoblasts. [provided by RefSeq, Oct 2011] (NCBI Entrez Gene Database, 64641)

Genes (1):
- ZNF423 (zinc finger protein 423)

Link: http://www.ncbi.nlm.nih.gov/gene/64641
